microRNA set: NONMMUG033923
Species: Mus musculus
Database: miEAA, NPInter mature

microRNAs (3):
- mmu-miR-379-5p
- mmu-miR-409-3p
- mmu-miR-411-3p
